GO term: BAX complex
Species: Bos taurus
Database: Gene Ontology annotations
Description: An oligomeric protein complex consisting of BAX, a member of the Bcl-2 family of anti- and proapoptotic regulators.
Identifier: GO:0097144
Parent terms: is a Bcl-2 family protein complex
Aspect: cellular component
Evidence codes: ISS sequence or structural similarity

Genes annotated directly (1):
- BAX (BCL2 associated X, apoptosis regulator): part of, ISS
